# cerebellum structural organization

Organism: Danio rerio
Source: ZFIN single-gene phenotypes, by affected structure or process
Aspect: biological process

The process that contributes to the act of creating the structural organization of the cerebellum. This process pertains to the physical shaping of a rudimentary structure. The cerebellum is the portion of the brain in the back of the head between the cerebrum and the pons. The cerebellum controls balance for walking and standing, modulates the force and range of movement and is involved in the learning of motor skills.

Genes whose perturbation gives this phenotype (2):
- apc (APC regulator of WNT signaling pathway): (disrupted) apc<zf134/zf134> ZDB-PUB-090429-13
- cep290 (centrosomal protein 290): (disrupted) WT + MO1-cep290 ZDB-PUB-060517-14

Identifier: GO:0021589
Synonyms: cerebellum structural organisation
Parent terms: is a anatomical structure arrangement; part of hindbrain structural organization; part of cerebellum morphogenesis
